Organism: Homo sapiens
Source: miEAA, GO Annotations indirect mature

microRNAs (182):
hsa-let-7a-2-3p hsa-let-7a-5p hsa-let-7b-5p hsa-let-7g-3p hsa-miR-100-5p hsa-miR-101-3p hsa-miR-101-5p hsa-miR-103a-3p hsa-miR-106a-5p hsa-miR-107 hsa-miR-1184 hsa-miR-1246 hsa-miR-1270 hsa-miR-1271-3p hsa-miR-1279 hsa-miR-129-5p hsa-miR-1291 hsa-miR-1304-3p hsa-miR-1306-5p hsa-miR-143-5p hsa-miR-148a-3p hsa-miR-181a-5p hsa-miR-181b-5p hsa-miR-181c-5p hsa-miR-181d-5p
hsa-miR-1827 hsa-miR-186-3p hsa-miR-186-5p hsa-miR-18a-3p hsa-miR-18a-5p hsa-miR-18b-5p hsa-miR-1910-3p hsa-miR-192-3p hsa-miR-192-5p hsa-miR-193b-5p hsa-miR-196b-3p hsa-miR-199a-5p hsa-miR-19b-3p hsa-miR-203a-3p hsa-miR-2113 hsa-miR-215-5p hsa-miR-218-5p hsa-miR-219b-3p hsa-miR-223-3p hsa-miR-224-3p hsa-miR-224-5p hsa-miR-2467-3p hsa-miR-2682-3p hsa-miR-26a-5p hsa-miR-26b-5p
hsa-miR-27a-3p hsa-miR-27b-3p hsa-miR-296-3p hsa-miR-298 hsa-miR-302f hsa-miR-30a-3p hsa-miR-30a-5p hsa-miR-30b-5p hsa-miR-30c-5p hsa-miR-30d-3p hsa-miR-30d-5p hsa-miR-30e-3p hsa-miR-30e-5p hsa-miR-3119 hsa-miR-3133 hsa-miR-3135a hsa-miR-3136-3p hsa-miR-3144-3p hsa-miR-3152-5p hsa-miR-3157-5p hsa-miR-3165 hsa-miR-3170 hsa-miR-3173-3p hsa-miR-324-3p hsa-miR-324-5p
hsa-miR-328-3p hsa-miR-331-3p hsa-miR-335-3p hsa-miR-335-5p hsa-miR-3612 hsa-miR-3649 hsa-miR-3672 hsa-miR-3674 hsa-miR-3692-5p hsa-miR-370-3p hsa-miR-374a-5p hsa-miR-376a-3p hsa-miR-376c-3p hsa-miR-377-3p hsa-miR-378a-5p hsa-miR-3929 hsa-miR-3944-5p hsa-miR-421 hsa-miR-4262 hsa-miR-4267 hsa-miR-4310 hsa-miR-432-5p hsa-miR-4418 hsa-miR-4438 hsa-miR-4454
hsa-miR-4478 hsa-miR-451b hsa-miR-4537 hsa-miR-4539 hsa-miR-455-5p hsa-miR-4649-3p hsa-miR-4667-3p hsa-miR-4680-5p hsa-miR-4683 hsa-miR-4687-3p hsa-miR-4690-3p hsa-miR-4695-5p hsa-miR-4700-3p hsa-miR-4716-5p hsa-miR-4722-5p hsa-miR-4731-5p hsa-miR-4732-5p hsa-miR-4735-3p hsa-miR-4747-3p hsa-miR-4768-3p hsa-miR-485-5p hsa-miR-490-3p hsa-miR-492 hsa-miR-5007-3p hsa-miR-508-3p
hsa-miR-509-3-5p hsa-miR-509-5p hsa-miR-5193 hsa-miR-522-3p hsa-miR-543 hsa-miR-550a-3-5p hsa-miR-550a-5p hsa-miR-550b-2-5p hsa-miR-5582-5p hsa-miR-5589-5p hsa-miR-5680 hsa-miR-5685 hsa-miR-5692a hsa-miR-572 hsa-miR-620 hsa-miR-649 hsa-miR-650 hsa-miR-6504-3p hsa-miR-6511a-5p hsa-miR-665 hsa-miR-6746-5p hsa-miR-6749-3p hsa-miR-6759-3p hsa-miR-6771-5p hsa-miR-6781-3p
hsa-miR-6808-5p hsa-miR-6832-5p hsa-miR-6836-3p hsa-miR-6840-3p hsa-miR-6844 hsa-miR-6855-5p hsa-miR-6864-3p hsa-miR-6880-5p hsa-miR-6884-5p hsa-miR-6887-3p hsa-miR-6890-3p hsa-miR-6891-5p hsa-miR-6893-3p hsa-miR-6893-5p hsa-miR-7-5p hsa-miR-7151-3p hsa-miR-7151-5p hsa-miR-7155-3p hsa-miR-7155-5p hsa-miR-7156-3p hsa-miR-7157-5p hsa-miR-7158-3p hsa-miR-7160-5p hsa-miR-744-5p hsa-miR-7856-5p
hsa-miR-7977 hsa-miR-8070 hsa-miR-8071 hsa-miR-873-3p hsa-miR-92a-3p hsa-miR-940 hsa-miR-99b-5p

microRNA set: peptidyl-serine autophosphorylation (GO:0036289)
